Organism: Sus scrofa
Source: Gene Ontology annotations
Aspect: biological process
Evidence codes: IBA biological aspect of ancestor; IEA electronic annotation

Genes annotated directly (1):
- PLXNA3 (plexin A3): involved in, IBA; IEA

Genes annotated directly: involved in, IBA (8):
ARK2C, CHN1, KIF5C, NTN1, NTN3, NTN5, RAC3, SEMA3A

Genes annotated directly: involved in, IEA (6):
EPHA4, LHX1, NRP1, PLXNA4, SLIT1, SLIT2

Further genes annotated to more specific terms (1):
SEMA3F

GO term: motor neuron axon guidance
The process in which the migration of an axon growth cone of a motor neuron is directed to a specific target site in response to a combination of attractive and repulsive cues.
Identifier: GO:0008045
Synonyms: motoneuron axon guidance; motor axon guidance; motor axon pathfinding
Parent terms: is a axon guidance
Child terms with annotated genes: branchiomotor neuron axon guidance (4)
